3'-5' DNA/RNA helicase activity (GO:0033679)
Mus musculus, miEAA, GO Annotations indirect mature

microRNAs (1):
- mmu-miR-297a-5p
